cellular response to rapamycin (GO:0072752)
Mus musculus, miEAA, GO Annotations indirect mature

microRNAs (24):
mmu-miR-106b-5p, mmu-miR-3089-5p, mmu-miR-1894-5p, mmu-miR-17-5p, mmu-miR-466i-3p, mmu-miR-344e-3p, mmu-miR-20a-5p, mmu-miR-350-3p, mmu-miR-106a-5p, mmu-miR-344d-3p, mmu-miR-532-3p, mmu-miR-340-5p, mmu-miR-329-3p, mmu-miR-1199-5p, mmu-miR-93-5p, mmu-miR-20b-5p, mmu-miR-1195, mmu-miR-412-5p, mmu-miR-466f-3p, mmu-miR-24-3p, mmu-miR-410-3p, mmu-miR-362-3p, mmu-miR-1954, mmu-miR-544-3p
